# photoreceptor cell R8 of yellow ommatidium

Organism: Drosophila melanogaster
Source: Alliance of Genome Resources curated wild-type expression

Photoreceptor cell R8 that is part of a yellow ommatidium and expresses Rhodopsin 6 (Wernet and Desplan, 2004). It outputs to TM5c, mostly in layer M3 where it terminates, but also in M1-2 (Karuppudurai et al., 2014) and to Tm20, Mi1, Mi4 and some lamina monopolar neurons of the same column (Takemura et al., 2015). It also outputs onto photoreceptor cell R7 of the same column (Takemura et al., 2008; Takemura et al., 2015), mostly in M3 (Takemura et al., 2008).

Genes expressed here (2):
- Rh6 (Rhodopsin 6): (adult stage, in situ reporter) PMID:34913436; (adult stage, in situ reporter) PMID:31939737
- wts (warts): (adult stage, in situ reporter) PMID:23989952; (adult stage, in situ reporter) PMID:16143107

Identifier: FBbt:02000003
Synonyms: R8y; yR8
Parent terms: is a photoreceptor cell R8; part of yellow ommatidium
